Organism: Homo sapiens
Source: miEAA, miRWalk GO mature

microRNAs (8):
hsa-let-7e-5p, hsa-miR-222-3p, hsa-miR-26b-5p, hsa-miR-320a-3p, hsa-miR-326, hsa-miR-7-5p, hsa-miR-744-5p, hsa-miR-98-5p

microRNA set: GO0000506 glycosylphosphatidylinositol n acetylglucosaminyltransferase gpi gnt complex
